# pyridine-containing compound biosynthetic process

Organism: Homo sapiens
Source: Harmonizome dataset GO Biological Process Annotations
Set type: biological process
Association: gene-biological process associations from curated gene annotations
Measurement: association by literature curation

The chemical reactions and pathways resulting in the formation of a pyridine-containing compound, i.e. any compound that contains pyridine or a formal derivative thereof. (Gene Ontology, GO_0072525)

Genes (22):
- NADSYN1 (NAD synthetase 1)
- NADK (NAD kinase)
- NMRK1 (nicotinamide riboside kinase 1)
- NMNAT1 (nicotinamide nucleotide adenylyltransferase 1)
- NAMPT (nicotinamide phosphoribosyltransferase)
- KMO (kynurenine 3-monooxygenase)
- NMNAT3 (nicotinamide nucleotide adenylyltransferase 3)
- PNP (purine nucleoside phosphorylase)
- QPRT (quinolinate phosphoribosyltransferase)
- KYNU (kynureninase)
- ASPDH (aspartate dehydrogenase domain containing)
- HAAO (3-hydroxyanthranilate 3,4-dioxygenase)
- ME1 (malic enzyme 1)
- NADK2 (NAD kinase 2, mitochondrial)
- NMRK2 (nicotinamide riboside kinase 2)
- PNPO (pyridoxamine 5'-phosphate oxidase)
- NMNAT2 (nicotinamide nucleotide adenylyltransferase 2)
- HTT (huntingtin)
- NAPRT (nicotinate phosphoribosyltransferase)
- PSAT1 (phosphoserine aminotransferase 1)
- AFMID (arylformamidase)
- PDXK (pyridoxal kinase)

Link: http://amigo.geneontology.org/amigo/term/GO:0072525
